cell proliferation in midbrain
Danio rerio, ZFIN single-gene phenotypes, by affected structure or process

The multiplication or reproduction of cells, resulting in the expansion of a cell population in the midbrain.

Identifier: GO:0033278
Synonyms: cell proliferation in mesencephalon
Parent terms: is a neural precursor cell proliferation; part of midbrain development
Aspect: biological process

Genes whose perturbation gives this phenotype (14):
- auts2a (activator of transcription and developmental regulator AUTS2 a): (increased occurrence) WT + MO1-auts2a ZDB-PUB-130201-20
- nlk2 (nemo-like kinase, type 2): (decreased occurrence) WT + MO1-nlk2 ZDB-PUB-120301-23; (decreased occurrence) WT + MO2-nlk2 ZDB-PUB-120301-23
- fgf16 (fibroblast growth factor 16): (decreased occurrence) WT + MO1-fgf16 ZDB-PUB-141031-2
- met (MET proto-oncogene, receptor tyrosine kinase): (decreased rate) WT + MO1-met + MO6-met ZDB-PUB-090914-33
- fgf8a (fibroblast growth factor 8a): (disrupted) fgf8a<ti282a/ti282a> ZDB-PUB-081031-1; (disrupted) fgf8a<ti282a/ti282a>; ne1939Tg ZDB-PUB-080506-8
- lef1 (lymphoid enhancer binding factor 1): (decreased occurrence) WT + MO2-lef1 ZDB-PUB-120301-23
- gas2l3 (growth arrest specific 2 like 3): (disrupted) AB + MO1-gas2l3 ZDB-PUB-140819-3
- csrnp1b (cysteine and serine rich nuclear protein 1b): (decreased rate) WT + MO1-csrnp1b ZDB-PUB-090629-18
- fgf22 (fibroblast growth factor 22): (decreased occurrence) WT + MO1-fgf22 ZDB-PUB-130710-39
- socs3b (suppressor of cytokine signaling 3b): (decreased process quality) AB + MO2-socs3b ZDB-PUB-211015-14
- znf644a (zinc finger protein 644a): (increased occurrence) AB + MO1-znf644a ZDB-PUB-160823-4
- kctd13 (potassium channel tetramerization domain containing 13): (increased occurrence) WT + MO1-kctd13 ZDB-PUB-120522-13
- cdh2 (cadherin 2, type 1, N-cadherin (neuronal)): (increased occurrence) cdh2<fr7/fr7> ZDB-PUB-020716-24
- fgfr2 (fibroblast growth factor receptor 2): (decreased occurrence) WT + MO6-fgfr2 ZDB-PUB-130710-39
